# intramolecular phosphotransferase activity

Organism: Candida tropicalis MYA-3404
Source: Gene Ontology annotations
Aspect: molecular function
Evidence codes: IEA electronic annotation

Catalysis of the transfer of a phosphate group from one position to another within a single molecule.

Genes annotated directly: enables, IEA (5):
AGM1, CTRG_05613, GPM1, GPM2, PGM2

Further genes annotated to more specific terms (1):
PMM1

Identifier: GO:0016868
Synonyms: intramolecular transferase activity, phosphotransferases; phosphomutase activity; phosphotransferase activity, with regeneration of donors, apparently catalyzing intramolecular transfers
Parent terms: is a intramolecular transferase activity
Child terms with annotated genes: phosphoacetylglucosamine mutase activity (1); phosphomannomutase activity (1); phosphoglycerate mutase activity (2)
